Organism: Homo sapiens
Source: GenCC gene-disease validity submissions

Genes (1):
- EDN1 (endothelin 1): strong (autosomal recessive, Labcorp Genetics (formerly Invitae)) PMID:8152482 PMID:24268655; strong (autosomal recessive, G2P) PMID:24268655; moderate (autosomal recessive, PanelApp Australia) PMID:23315542 PMID:23913798

Disease: auriculocondylar syndrome 3
Identifier: MONDO:0014312
